Manganese Poisoning
Homo sapiens, DisGeNET, all sources

UMLS: C0677050
Class: Injury or Poisoning

Score 0.3 or more (14):
- BNIP3 (BCL2 interacting protein 3)
- SLC31A1 (solute carrier family 31 member 1)
- CYP2D6 (cytochrome P450 family 2 subfamily D member 6 (gene/pseudogene))
- HTT (huntingtin)
- IFNG (interferon gamma)
- IL1B (interleukin 1 beta)
- NOS2 (nitric oxide synthase 2)
- PRKN (parkin RBR E3 ubiquitin protein ligase)
- SNCA (synuclein alpha)
- TNF (tumor necrosis factor)
- ATP13A2 (ATPase cation transporting 13A2)
- SLC39A14 (solute carrier family 39 member 14)
- SLC30A10 (solute carrier family 30 member 10)
- SLC39A8 (solute carrier family 39 member 8)

Score 0.1 to 0.3 (2):
- ALAD (aminolevulinate dehydratase)
- MFN2 (mitofusin 2)
